CD8 receptor binding
Sus scrofa, Gene Ontology annotations

Binding to a CD8, a receptor found on the surface of thymocytes and cytotoxic and suppressor T-lymphocytes.

Identifier: GO:0042610
Parent terms: is a signaling receptor binding
Aspect: molecular function
Evidence codes: IEA electronic annotation

Genes annotated directly (1):
- LCK (LCK proto-oncogene, Src family tyrosine kinase): enables, IEA
